Gene set: gemfibrozil TTD 00008191
Species: Homo sapiens
Database: Enrichr library DSigDB
Set type: genes related to a drug: targets, kinase assay hits, perturbation signatures and literature links
Resource: http://tanlab.ucdenver.edu/DSigDB/DSigDBv1.0/

Genes (15):
RARB, NR5A1, RORA, NR2F1, NR5A2, NR1H2, JUN, CYP1A2, CYP2C9, RARG, AHR, RXRA, RARA, PPARA, LPL
